# CSL-Notch-Mastermind transcription factor complex

Organism: Homo sapiens
Source: Gene Ontology annotations
Aspect: cellular component
Evidence codes: IPI physical interaction

A DNA-binding transcription factor complex consisting of CSL and mastermind proteins in complex with the cleaved, intracellular domain of Notch. It is required for both repression and activation of Notch target genes.

Genes annotated directly (3):
- MAML1 (mastermind like transcriptional coactivator 1): part of, IPI PMID:19907488
- RBPJ (recombination signal binding protein for immunoglobulin kappa J region): part of, IPI PMID:19907488
- NOTCH1 (notch receptor 1): part of, IPI PMID:19907488

Identifier: GO:1990433
Synonyms: CSL-NotchIC-MASTERMIND complex
Parent terms: is a RNA polymerase II transcription regulator complex
